# cell fate transformation WBPhenotype:0000414

Organism: Caenorhabditis elegans
Source: WormEnrichr library Phenotypes WormBase 2018
Set type: genes associated with a phenotype

Genes (102):
- 3R5.2 (pseudo)
- apr-1 (Adenomatous polyposis coli protein;Adenomatous polyposis coli protein-related protein 1)
- apx-1 (Anterior pharynx in excess protein 1;Delta-like protein;EGF-like domain-containing protein)
- arf-1 (ADP-ribosylation factor 1-like 2)
- arf-5 (ADP-ribosylation factor)
- arf-6 (ADP-ribosylation factor 6)
- ark-1 (Ack-related non-receptor tyrosine kinase)
- bar-1 (Beta-catenin/armadillo-related protein 1)
- cbp-1 (Protein cbp-1)
- cdc-25.1 (M-phase inducer phosphatase cdc-25.1)
- cdf-1 (Cation diffusion facilitator family protein 1;Zinc transporter 1)
- ced-3 (Cell death protein 3 subunit p17)
- ced-4 (Cell death protein 4)
- ceh-34 (Homeobox protein ceh-34)
- chaf-1 (Chromatin assembly factor 1 subunit A dimerization domain-containing protein)
- chaf-2 (CAF1B/HIR1 beta-propeller domain-containing protein)
- cnt-2 (Arf-GAP with ANK repeat and PH domain-containing protein cnt-2)
- cul-1 (Cullin-1)
- dbl-1 (Protein dbl-1)
- dsl-1 (Delta-like protein dsl-1)
- dyn-1 (Dynamin)
- egl-18 (Putative transcription factor egl-18)
- egl-20 (Protein Wnt)
- egl-38 (Paired box protein 5 homolog)
- egl-44 (TEA domain-containing protein;Transcription enhancer factor-like protein egl-44)
- egl-5 (Homeobox protein egl-5)
- gld-1 (Female germline-specific tumor suppressor gld-1)
- gld-2 (Poly(A) RNA polymerase gld-2;polynucleotide adenylyltransferase)
- glp-1 (glp-1/Notch intracellular domain)
- gsk-3 (Glycogen synthase kinase-3)
- ham-1 (Stork-head box protein ham-1)
- his-9 (Histone H3)
- hmg-1.2 (High mobility group protein 1.2)
- ipla-1 (Intracellular phospholipase A1)
- kin-19 (Casein kinase I isoform alpha)
- kvs-2 (BTB domain-containing protein)
- lag-1 (Suppressor of hairless protein homolog)
- lag-2 (Protein lag-2)
- let-23 (Receptor tyrosine-protein kinase let-23;receptor protein-tyrosine kinase)
- let-381 (Forkhead box protein F)
- let-418 (Protein let-418)
- let-60 (Ras protein let-60)
- lin-11 (Protein lin-11)
- lin-12 (lin-12/Notch intracellular domain)
- lin-15A (Protein lin-15A)
- lin-15B (Protein lin-15B)
- lin-17 (Frizzled-4)
- lin-32 (Protein lin-32)
- lin-44 (Abnormal cell lineage protein 44)
- lit-1 (Serine/threonine kinase NLK)
- lsy-23
- lsy-24
- lsy-25
- lsy-6 (ncRNA)
- mab-20 (Semaphorin-2A)
- mab-5 (Homeobox protein mab-5)
- mdss-1 (Recep_L_domain domain-containing protein)
- mdt-29 (Mediator of RNA polymerase II transcription subunit 29)
- mep-1 (MOG interacting and ectopic P-granules protein 1)
- mes-1 (Protein mes-1)
- mex-1 (C3H1-type domain-containing protein)
- mex-3 (Growth-regulating factor;K Homology domain-containing protein)
- mex-5 (Zinc finger protein mex-5)
- mig-14 (Protein wntless homolog)
- mom-2 (Protein mom-2)
- mom-4 (Mitogen-activated protein kinase kinase kinase mom-4)
- mpdu-1 (Mannose-P-dolichol utilization defect 1 protein homolog)
- oma-1 (CCCH-type zinc finger protein oma-1)
- pal-1 (Homeobox protein pal-1)
- pal-2
- par-2 (RING-type domain-containing protein)
- par-6 (Partitioning defective protein 6)
- pcn-1 (Proliferating cell nuclear antigen)
- pie-1 (Pharynx and intestine in excess protein 1)
- pig-1 (Maternal embryonic leucine zipper kinase)
- pop-1 (Protein pop-1)
- pry-1 (Axin-like protein pry-1)
- rab-5 (small monomeric GTPase)
- rax-2
- rba-1 (putative histone-binding protein rba-1)
- ref-1 (Regulator of fusion ref-1)
- rpn-8 (26S proteasome non-ATPase regulatory subunit 7)
- sel-8 (Protein lag-3)
- sem-2 (Transcription factor sem-2)
- sem-4 (Spalt-like protein sem-4)
- sem-5 (Sex muscle abnormal protein 5)
- skn-1 (BZIP domain-containing protein;Protein skinhead-1)
- skr-2 (Skp1-related protein)
- sma-3 (Dwarfin sma-3)
- sma-9 (Transcription factor sma-9)
- sox-2 (HMG box domain-containing protein;Transcription factor sox-2)
- sptf-3 (Specificity protein transcription factor 3)
- src-1 (Tyrosine protein-kinase src-1)
- sys-1 (Beta-catenin homolog sys-1)
- tax-2 (Cyclic nucleotide-binding domain-containing protein)
- tax-4 (Cyclic nucleotide-gated channel)
- tcl-2 (T-cell defective protein 2)
- tir-1 (ADP-ribosyl cyclase/cyclic ADP-ribose hydrolase;NAD(+) hydrolase tir-1;Sterile alpha and TIR motif-containing protein 1)
- wrm-1 (Armadillo repeat-containing protein wrm-1)
- wwp-1 (E3 ubiquitin-protein ligase wwp-1)
- Y39A1A.25 (pseudo)
- Y71G12B.28 (pseudo)
